# yolk plasma

Organism: Gallus gallus
Source: Gene Ontology annotations
Aspect: cellular component
Evidence codes: IDA direct assay

Discrete structures that partition the water-soluble portion of the yolk of oocytes and ova, which may or may not be membrane enclosed.

Genes annotated directly (1):
- RBP4 (retinol binding protein 4): located in, IDA PMID:7748490

Identifier: GO:0060418
Parent terms: is a cellular anatomical structure; part of yolk
